NCI-H920
Homo sapiens, Harmonizome dataset Klijn et al., Nat. Biotechnol., 2015 Cell Line Gene Expression Profiles

disease: adenocarcinoma; non-small cell lung cancer (lung primary) (Cell Line Ontology, CLO_0008126)

Set type: cell line
Association: gene-cell line associations by differential expression of gene across cell lines
Measurement: gene expression by RNA-seq

High expression (736):
CYRIB, ASAP1, GPT, CD68, RNF216, BAG2, DHDH, ACP6, KLHL21, NAPRT, SLC25A39, PCIF1, LOC257396, TONSL, NAGS, TRIM54, DGLUCY, NOL9, RNF115, MIR937, LRATD2, JRK, TES, KLHL31, RENBP,
MMUT, BOP1, SHARPIN, CPSF1, DNAJC11, SMPD5, MIR939, PYCR3, PUSL1, SFR1, SCRIB, ARF2P, TAS1R3, LY6K, BOLA3, MIB2, LOC100288181, SF3B4, PELO, GPAA1, POLR3C, CDKL1, FTL, ZNRD2, SMG5,
PRIM2, FBXL13, HSPA1B, SLC39A4, HSPA1A, AURKAIP1, CCDC97, CCT3, HSPA1L, MET, CKMT2, TOMM5, FBXO9, AGO2, ANKRD34A, MOCS2, CIMIP2B, PPARD, THAP3, NUDC, SIPA1, PNCK, ZBTB48, DHX34, HSF1,
UQCC5, NPEPPS, CAV2, FBXL18, INTS11, TARS2, TFRC, CCDC78, TMEM38B, NME2, PUS7, EPPK1, LINC01128, ALPK3, PVT1, RPL22, GAS6-AS1, RPRD2, MROH6, HPRT1, SPRING1, NDRG1, MRPS21, MRPL20, ANXA1,
ATAD3A, OTUD7B, TRIM72, ELOA, NDUFS6, SSU72, KCNK7, TM4SF19, TM4SF19-DYNLT2B, PKIB, GFUS, RUNDC1, LAMP1, FHIP1A, AP4S1, SMPDL3B, HTATSF1P2, EXOSC3, HK2, ZC3H3, GNPDA1, NEURL2, MROH1, AOC2, GOLPH3L,
NADK, EGLN3, MED6, NTAQ1, SLC7A11-AS1, NELFE, TTC4, VDAC3, UBAP2, FNTA, NAIF1, CUL4A, CA9, ATAD3B, NOS3, DVL1, TMEM14B, STOML2, TDP2, LRWD1, POLR2J, SEMA3A, PUF60, SLC45A4, FTSJ1,
KANSL1, MROH7-TTC4, CHD1L, ZNF280C, NME1-NME2, TBL3, PSMC2, ZSCAN22, SLC34A3, TNFRSF25, BZW2, NBPF8, CYC1, SLC25A51, INO80B, RBM8A, TATDN1, SDHB, KIAA0319, POLR3GL, CCDC43, CRHR1, PORCN, TXNIP, PARS2,
LOC100506325, RASGRF2, TMEM88, PNKP, DNAJC2, PCID2, MAPKAPK3, AMIGO3, EEF1D, ZNF623, POLB, GTPBP10, VPS28, PLEKHF1, THAP1, CSTB, MRPL52, AMD1, CLIC2, TSPAN7, EFTUD2, HECTD3, GPI, FAM91A1, TIPARP-AS1,
HMGA1P4, BOLA1, DNAJB12, NDUFAF3, HSPB6, YBX1, MIR1204, MID1, FCF1, DNAAF19, LOC148413, CLDN12, NAA20, PPP1R16A, UBAP1, FAM162A, CDK11A, PLGRKT, HMOX1, WDR3, CD274, UTP18, SCYL1, GCLM, CHD5,
ZNF691, CDK11B, HLA-H, VPS45, RPP40, MAIP1, POLR2J4, UBE2D4, MIX23, MPP3, TIPARP, PIAS3, LOC100129924, TSPYL1, ORC5, DPP7, IFRD2, MAP4K5, PRKAB2, UGDH, ENSA, SLCO4A1, BAHD1, CDYL, EIF3B,
AFAP1L1, MCL1, HSD17B14, FBXO32, EID3, NBPF10, DST, ZNF483, NBPF15, MKNK1-AS1, DUSP3, DCAF12, AHR, NSF, ACOT13, NOC2L, HPS3, MAP3K13, PAPOLA, LPCAT1, TYW2, DEPDC1B, ENO1, TUFM, RAP1GDS1,
CKMT2-AS1, ARHGAP39, NDUFS4, SFN, DNAJC7, NOL7, HCCS, BECN1, STYXL1, PMPCB, CARNMT1, GCLC, NPHP4, IRF7, PRPF3, AARS2, MRPL2, CENPQ, NOXRED1, PLAA, TAF12, VRK3, ZNF132, L2HGDH, CEACAM19,
NDUFB3, NCKIPSD, RNF216P1, BCL9, TTLL11, GNPNAT1, PARP12, CTSL, ZNF100, BCAT2, MBIP, DNM1, ORC2, CKB, NIM1K, RANBP6, LONRF3, YIF1B, NKPD1, KAT2A, OPLAH, S100A2, GOLGA7, PDSS2, C2,
AARSD1, WIPI2, RFFL, EMC9, ZNHIT6, SNORD23, STYX, PTGES3, IKBKG, MTAP, PHB1, ZNF738, ADCK5, MKNK1, HIGD1B, PITRM1, PLAC8L1, NOP9, SLCO4A1-AS1, ALDOA, HIVEP2, CLTA, RASIP1, NDUFB9, COPS6,
MRPL53, UQCC1, DCAF4L1, NUDT14, ARHGEF26, TOMM40L, CSTF3, BZW1, DAPK2, PRR7-AS1, CFAP96, PVR, ABITRAM, TXNDC17, ZNF284, MTX1, OSGEP, ANKRD27, AP5Z1, CTSA, DNHD1, RAB23, SDHAP3, PQBP1, CYTOR,
SPRYD4, PSMD11, MCTS2, DUS4L, POLR3G, SKIC2, ALDH1B1, C19orf33, GLMN, APH1A, ZNF283, MAP7D2, MAP2, ZFAT, SNF8, CEP43, FBXO30, SQSTM1, CYSRT1, DUOX1, ASPNAT, TBL1X, SRFBP1, LOC100130547, ABHD16B,
DEDD2, ODF2L, DRD4, TXN, SLC20A2, LSM12, ABCC2, WDR53, TSACC, PFDN6, RUVBL2, LOC399900, FAM184B, ACP5, XRCC3, CPD, CSF1R, SLC7A11, ZNF292, TRUB2, LYPLA2, CDC37L1, CEP72, UBR4, ZP3,
SRXN1, ZNF324, MFN2, PMS2, TBX21, ERRFI1, DCAF4, PSMA3, DUSP11, THTPA, ERO1A, GSDMD, MIR9-3HG, CPTP, TRIB1, NAMPT, LMLN, FCGBP, UPP1, EMC1, PDCL3P4, MAP3K9, JUN, FLCN, CEP20,
MRPS30, RCL1, HLA-G, CORO6, NBPF14, ZFYVE26, ZNF165, FMNL2, GPN2, AMN, SDCBP2-AS1, FOXO3, MRPS22, RIMKLA, SPSB1, MUC1, MAPT, ZNF696, NBPF11, ATPAF1, RSAD1, PLEC, RPF2, RPP25L, CAPZA2,
PAK1IP1, NUDT17, HLA-A, ALKBH1, RAD51L3-RFFL, COA7, FLNC, EXOSC4, PPP1R15A, GINS4, PSMB3, ZSWIM9, PLIN2, ZHX1, GLTP, HAUS6, NAA38, TRIM25, DNAJB4, PITRM1-AS1, SLC9A7, CIDEB, CCNC, TOP1MT, CDC42BPG,
GUCA1B, ABHD3, MYC, PSMG4, SURF2, HLA-J, FBL, ANKS1A, EYS, TBC1D25, TTLL12, KTI12, PNO1, CSTF2, HIPK2, ARMC10, DDX41, COXFA4L2, LOC646626, PINK1, SACK1G, NBPF12, SLC38A5, RINT1, LTK,
CEP104, ZDHHC18, CFAP58, FGF11, DNAI4, DYNC2H1, PALM2AKAP2, LZIC, CABYR, STRIP2, RUBCN, ZNF404, CLIP4, PPTC7, TMEM65, ZNF707, ZNF544, IKBKB, TXNRD1, PDCD2L, ATP5MC1, WDR46, RRAGA, FOXK1, SPIRE1,
RPS15AP10, CCNK, HTRA2, PSMA6, NR1I3, ATG14, ITGA2, IFRD1, INTS1, VWA5A, BNIP3, MSH4, PM20D2, SLC25A44, TALDO1, CPM, MIR4721, POLD2, DLD, TNPO1, MAF1, PRDX1, FTH1, LOC100506504, PLEKHN1,
MUC4, CRYBG3, LURAP1L, ICMT, TKT, TMC8, MSL3B, PTER, ELP1, GALE, RRP1, SLC12A8, COG5, DCUN1D2, CSF1, EFCAB13, SNORD86, NOTCH2NLA, POLR1C, METTL5, PARK7, RPP21, C4B_2, COMMD5, FOCAD,
PPP1R11, NUMBL, PCCB, PARD6G-AS1, PROZ, PPIL6, SIGMAR1, FANCM, FAHD1, SLC25A1, ALDOC, C4B, STEEP1, DGKE, WDR31, C4A, OMA1, AATF, NSMCE2, SLIRP, ME1, ERVK13-1, NEK4, MTRES1, ATG10,
OSMR, RGS9BP, ANKIB1, FASTKD5, MED20, MAFK, DNAAF10, PRPF31, LTA4H, NSFL1C, DGKD, MNMIP1, AMT, OTUD3, PPP2R5E, GRN, TAP2, CSPG5, CCT7, VAT1, GEMIN2, RRAGD, NCOA7, LYRM7, ELOA-AS1,
STAM, RHPN1, SLC52A2, BRI3, HCFC1R1, EIF4EBP3, DNTTIP2, FAM20A, MAGI3, THOC6, COA8, MICAL3, FNIP1, GNL3L, KRT10-AS1, DHX16, GCAT, SEMA7A, ALAS1, NMNAT1, LRRC47, CYB5D1, SLC5A10, SAMD4B, CELSR3,
PELI3, IDH3G, TDRKH, TIMM50, ASIP, POLR1E, GPATCH3, PLEKHG4, TRMT61A, RPL27, SH2D5, TBC1D31, MRPL28, ISG20, ALKBH4, RNF224, SPSB2, WNK2, PAPLN, FAM81A, WFDC3, AOC3, NUDT16, DHDDS, IFI30,
FEM1C, RBM19, GRID2IP, MDN1, NAXE, PEX3, PNMA1, LRRC8B, TPRKB, KPNA4, KCNAB2, SMC1B, CYP1B1, GRHPR, SPATA25, PLD6, GPRASP3, RGP1, RPP25, GPX3, MSN, SPAG4, RPL8, DHX37, CYP1A1,
UHRF2, ZNF598, SERTAD2, SERTAD1, ZNF708, SNX3, NUDT5, PLAUR, MRPL37, PDHA1, CASP8

Low expression (834):
FAM168B CDC73 CLUL1 UNC50 WDR13 WDR33 MYLK4 CCDC192 NCK2 PPIA LYRM9 RTN2 RABGEF1 MVD HIPK3 DHRS12 PCSK4 ADCK2 MMP19 PSKH1 GTF2IRD1P1 FAM110A KLHL42 ING4 PBLD
BCAP31 DNM1L TMEM187 ZNF658 SNX17 CYB5D2 TLE6 SPMIP4 EMILIN1 C5 H2BC7 INO80D AKAP7 COA5 FSAF1 ODR4 HERPUD2 API5 TERF1 PAN3 TECTA C16orf95 LINC00662 TIPE1 ZKSCAN3
SCMH1 KAT2B EBAG9 SHF RNF187 ZNF425 ATXN10 TLE5 VMA22 DYDC2 FBXW4 BIVM-ERCC5 GPR137 LOC100506753 SLC24A1 STARD7-AS1 KBTBD2 NHLRC3 DIAPH2 DLEU2 CACNB3 OSTC ATP11C SLC35A5 DNAJC4
GDI2 PRMT6 VPS13B CFAP418 PTMS ZNF219 RBM23 BRD1 COG8 CBX3P2 TMEM198B TMEM198 SFT2D3 CCDC126 LDB3 MTDH ETAA1 NEMP2 ANKRD16 ZNF2 CSTF2T SYCE1L CBFB ARMC1 KLF13
TSPAN18 BTG2 CARF COPS5 FHIP2B RP9 ZBTB46 SPIN4 EFCAB11 PCTP SMPD4 ZNF837 ACACB ZNF514 MGC16275 CREB3L2 RAD54B LOC100652768 ERCC5 STARD7 ATP5F1C TDRD7 WWOX TAF3 TMX4
LOC400099 TLE2 H2BC8 ALG5 PHF21A TLK2 LANCL2 CEL CPEB4 TLNRD1 TMEM253 LOC100507419 PTPN9 RB1 COPZ2 RAD21 DOK4 NAGA ARPC5 KLHDC1 TDP1 GGH SNHG11 SUCLA2 NUDCD1
ENDOV VPS4A KRAS SEPTIN1 GNAZ ACTR3 SYVN1 STX2 NDUFS1 PPP6R3 MAP7D3 SMC6 NDRG2 ITFG2 CBLN3 CNNM2 LOC100507520 FBXL17 NHLRC4 PRG4 RAD51D ADAMTS13 ZNF689 SEPTIN7 TRIM13
ZDHHC20 SKA2 USF3 RMDN1 SERINC4 TRMT1L NRN1L MBNL2 ARHGEF9 VIRMA FAM131B D2HGDH PLIN5 EMC8 TRIM32 CKLF C10orf143 BACE1-AS LARP7 CKLF-CMTM1 UBXN4 CIAO2B ZNF821 FRAT1 HOXA3
TMEM134 SLC6A16 OPRL1 NT5C3A FAR1 RNF166 APH1B FAM86B3P CD37 SARAF N4BP2L2 RNF19A TSNAXIP1 UBL3 KRABD5 TMEM127 SEC62 HOXC6 TK2 GABBR1 ALG12 ZBED5-AS1 ABHD13 SLC4A3 DHRS7
RRM2B SYNGR1 WDR38 SRRM3 PDCD7 SPATC1L ZBED5 ARHGEF40 PJA1 TMEM109 RPL7 PRMT7 CYB5B MINDY1 ZNF319 INTS8 TMEM250 ANKRD39 LINC03124 ANG RANBP10 PYROXD1 PARP11 RAB36 PCDHB13
SIGLEC10 KIN TRAPPC6A SAC3D1 PCDHB14 CNOT11 MPST FBXL9P RHNO1 ERCC6L ZNF846 ZNF792 ZC2HC1A GRK6 SH3PXD2A ANK1 FAM76B SLC25A34 CBX3 ORMDL1 PTPN18 NT5C1B LINC01278 PDF RCAN1
NUDT18 GRK2 LOC100507424 MATN1-AS1 ZFPM1 USP13 RIGI CNEP1R1 KATNAL1 ERN1 IGIP POLA2 BRSK1 HCN2 PTPN7 SEZ6L2 PIK3C2B MSRA SIDT2 KANSL3 SMG7-AS1 ATRAID MZT2B ZNF414 SLC7A6
NRGN ZNF101 APOM ARFGEF1 CYP20A1 ZNF32 ING1 TMEM131 ZNF358 YTHDF3 FGFR1OP2 AXIN2 EFNA2 TREX2 EFEMP2 SEC24B-AS1 EXOC3L1 IREB2 ZNF275 CCT6B ECD TRAM1 SLIT1 ENTPD4 CYB561A3
CASP3 TMEM169 OBI1 MIR635 SLC38A10 CLN5 CCT2 LOC100505771 ATL3 CIAO1 PSMD7 TPGS1 UPK2 MATN1 FBXL8 DNAJC9-AS1 CPQ SPACA6 TAF2 CD82 TMEM121 TSPAN9 CHMP1A LOC100507460 PRR14
CES2 PAXIP1-AS2 DCAKD PSPN FAM78A PAAF1 NAALADL1 ELMOD2 H4C5 H4C16 VPS26C CENPC LOC148709 KCNQ1 REV1 KCNRG JAZF1 ANKH PLIN4 AZIN1 PSPH DDA1 CHSY1 USPL1 LOC645405
SNRNP200 ACKR2 TMCO1 CBR4 RBFOX3 ZMYM5 TOPORS TDRD3 RBM17 ZDHHC6 KCNJ5-AS1 VCPIP1 BAG1 FOXJ2 LOC100507217 FBH1 USP5 NCOA1 CDKN1B ZNF688 BRME1 LOC150776 ZNF354A TEX19 LOC100287896
LRRN4CL GTF2IRD2P1 PBX2 TMEM117 RNASE4 PPM1N ASTN2 SNHG6 LNP1 ATP2A1 GINS2 TM7SF3 HSBP1 MED4 AZIN2 ITM2B RDH14 ANKRD46 DNAJB14 SAR1A TCF25 LOC100289097 E2F2 RECQL HSD17B6
CDCA5 CLK4 FLJ44635 CASTOR1 CHCHD2 ZC3H6 KLF12 ALG11 M1AP H3C4 TGFBRAP1 COPS7B ATAD2B ZC3H11A UFM1 FRMD8 GJC2 GGPS1 FAM219B INTS2 PLEKHF2 SELENOS VMO1 GCHFR MTIF3
ABCB10 POLR2K CRADD AMOT GRIN2C TAS2R20 ZNF385A PGGHG SMIM45 HIC2 ACCS PARP16 MT-TK PLEKHA6 ZNF467 LOC100506518 CMC2 TMEM208 PTDSS1 PSMG3-AS1 NYAP1 MLYCD BCORL1 ROCK1P1 LTBP1
REEP4 TTC13 ACTR1A NAB1 SEPTIN6 RNPEPL1 TM9SF3 SMPD3 TMEM87B NIPSNAP2 USP47 TMEM18 TMEM229B SRSF6 EVI5L DIS3 FLJ41757 COL11A2 MMP25 SH3BP5L SLC39A11 HCST PAPPA LRRCC1 MIR4701
HOXA-AS3 TAMALIN DMTN TSPAN14 KCNE2 LIPT2 FOXM1 TMEM67 PCDHB10 DNAJC12 B3GLCT PEX2 DHX38 CCSAP SLFNL1-AS1 ITGA9 ABI2 CKAP2 SNORA71E RBM3 TP53 TEX264 RHOBTB2 ZNF513 RNASEH2B
FTX FAM234A UROS TUBGCP3 TSSK3 ANKRD36B ACBD6 DECR1 MBD5 MAPK8IP2 TFEB MYO1F PTPN4 SUGP1 ZNF362 AGGF1 SMG7 SEPTIN4 MIR3064 OSCAR LOC100506990 RAD21-AS1 ARHGEF11 LPGAT1 PAX6
SCAMP5 TBC1D22A CALR SSR4P1 PHOX2A MTMR6 BAD NUP35 BACE1 NPIPA1 INTS6 UTP14C NFATC3 NLRX1 NT5C1B-RDH14 ZFYVE27 KMT5B SF3B1 CDON PLCL2 WIPI1 BORA STK3 PPIB ZNF213-AS1
PRICKLE2 NRIP2 TMEM225B CASK UBTD2 ZNF703 GLTPD2 FOXO6 POGLUT2 YAF2 ALG9 MPZL1 SNX22 ETNK2 RP9P SEMA4C NCOA2 HPS6 VESTAR NPEPL1 PRX CHST14 ADAMTS7 TMEM50B DPY19L1P1
CRKL SUN2 SLC25A32 UPB1 RANBP2 TANGO6 CCNT2 DNAJC22 FBRS CTDSP1 PBX3 TM9SF2 MARCHF2 ZNF396 TERF2IP DCAF8 CIRBP ID2-AS1 VPS36 ZSWIM4 ODAD3 MED21 PALM LINC01003 ADM5
ETHE1 IMP4 CRYBB2P1 FAHD2CP MT-ATP8 CHPF TP53I11 MRPL49 NEURL1B AGO4 MTMR7 BORCS5 SLC2A6 TRIQK ARF1 MT-TH CD4 DSCC1 PCDH12 ZBED4 BMPR2 ZNF384 LOC100131655 RAET1K NFIX
ASPM CCNI GPAT2 HAUS8 AFG3L1P ZNF669 RCBTB2 ARGLU1 SLC25A20 KIRREL3 NCAPH KCTD3 FKBP1B CCNE2 WDR83OS C2CD5 ICAM3 ZNF557 UBR5 COG3 UTP23 TCF7L1 TOP6BL LINC01465 SEPTIN7P2
STAU2 NFYB PLXDC1 SPPL2A FAM32A CCDC13 CENPN PEX5 KCTD18 LCAT NDUFAF6 MRPL30 H2AC7 LOC100505942 AMH SAP30L CCDC74A DNAJC3 FZD1 MAP3K12 SNHG19 RAD51AP1 ZNF624 SMIM7 FEZ1
DDX5 IL17RA PCGF3 ATMIN SSPOP WWP1 STARD10 PI4KAP1 IFT88 SEPTIN8 GAMT CATSPERH POMZP3 LPCAT3 CCDC102A BIVM PFN4 LOC100507283 MT-ATP6 TERF2 VPS51 CCDC154 B3GALT4 ZNF641 MT-CO2
RCCD1 MT-TG NSUN3 PPFIBP2 ERV3-1 CTDSPL FGD5 SPRTN MZT2A ACBD3 LARP1B LARP4B ACTR1B TUBGCP5 EIF3H OXR1 LOC100506472 SARNP SNTB2 DIAPH3 SNX15 MYO15B UBE2L3 ZNF564 PHKG1
UBOX5-AS1 DPY19L4 HAGH CEP112 MYDGF C4orf33 TFG RUFY2 PAN3-AS1 MT-TR TRIM17 LOC374443 HACL2 LANCL1 EMC2 RAB11A CYB5R2 PDGFB NELFCD ZNF700 PIDD1 NYNRIN FMNL3 WBP1L HERC2P9
BIN3 ENY2 IFT27 ZNF791 HSPA12B FBXO24 DLEU1 GSTK1 PIP4P2 RNF103 DNAH17 HPCA SNPH MPHOSPH8 COP1 PJVK PLEKHB2 DUT GTSE1 ZNF117 CPS1 RPL30 FAM107B CRIPAK ORAI3
KXD1 MEIS3 LOC100129104 NFATC4 PPP2R3B PAOX ADA RNASEL ESAM DDX59 FAM151A FBXL3 ABCA5 ZGRF1 DCTN6 CERS5 TPR TZMP1 SUMF2 OTUD1 CDHR2 LOC729088 SNIP1 RGS19 CTBP1-DT
FSCN2 ACVR2A PHAF1 SEC24B SNHG7 EIF3J-DT ASF1B SSC5D WDR83
